Gene list: Hydrochlorothiazide
Species: Homo sapiens
Database: Enrichr library MAGMA Drugs and Diseases
Set type: genes mapped to variants associated with a trait
Resource: https://github.com/nybell/drugsets/tree/main/DATA/GENESETS

Genes (41):
- PLCE1 (phospholipase C epsilon 1)
- DIAPH3 (diaphanous related formin 3)
- CA4 (carbonic anhydrase 4)
- KCNJ1 (potassium inwardly rectifying channel subfamily J member 1)
- DOT1L (DOT1 like histone lysine methyltransferase)
- NELFCD (negative elongation factor complex member C/D)
- ADO (2-aminoethanethiol dioxygenase)
- PRKAG2 (protein kinase AMP-activated non-catalytic subunit gamma 2)
- NUCB2 (nucleobindin 2)
- ANKFN1 (ankyrin repeat and fibronectin type III domain containing 1)
- CA12 (carbonic anhydrase 12)
- GPR83 (G protein-coupled receptor 83)
- ILKAP (ILK associated serine/threonine phosphatase)
- HMGCS2 (3-hydroxy-3-methylglutaryl-CoA synthase 2)
- VASP (vasodilator stimulated phosphoprotein)
- NEDD4L (NEDD4 like E3 ubiquitin protein ligase)
- CA1 (carbonic anhydrase 1)
- TXNDC11 (thioredoxin domain containing 11)
- UGGT2 (UDP-glucose glycoprotein glucosyltransferase 2)
- YEATS4 (YEATS domain containing 4)
- CSMD1 (CUB and Sushi multiple domains 1)
- TCF7L2 (transcription factor 7 like 2)
- ADRB1 (adrenoceptor beta 1)
- WNK1 (WNK lysine deficient protein kinase 1)
- CA2 (carbonic anhydrase 2)
- CSK (C-terminal Src kinase)
- LRRC15 (leucine rich repeat containing 15)
- KCNMA1 (potassium calcium-activated channel subfamily M alpha 1)
- SLC25A31 (solute carrier family 25 member 31)
- PRKCA (protein kinase C alpha)
- PDE3A (phosphodiesterase 3A)
- SLIT1 (slit guidance ligand 1)
- ACE (angiotensin I converting enzyme)
- TET2 (tet methylcytosine dioxygenase 2)
- SLC12A3 (solute carrier family 12 member 3)
- ALDH1A2 (aldehyde dehydrogenase 1 family member A2)
- CA9 (carbonic anhydrase 9)
- PTGS1 (prostaglandin-endoperoxide synthase 1)
- FBXL17 (F-box and leucine rich repeat protein 17)
- ADD1 (adducin 1)
- SERPINE1 (serpin family E member 1)
